# anistreplase pharmacodynamics pathway

Organism: Homo sapiens
Source: Rat Genome Database Pathway Ontology annotations
Evidence codes: EXP inferred from experiment

The pathway of anistreplase-target interaction and of the biochemical or physiological responses to drug. An anithrombic drug, anistreplase cleaves a bond in plasminogen to form plasmin. Genetic variations can cause differences in the response of the organism to the drug.

Genes annotated directly: EXP from SMPDB (20):
PLAT, PLG, FGB, F8, F2, GGCX, FGG, F7, COL1A1, F13A1, F5, F13B, F10, VKORC1, F9, F11, KLKB1, F3, FGA, F12

Identifier: PW:0001664
Parent terms: is a anistreplase drug pathway
